GO term: angiotensin type II receptor activity
Species: Xenopus tropicalis
Database: Gene Ontology annotations
Description: An angiotensin receptor activity that acts via Gi protein coupling and cGMP (NO) generation, and may also act via additional signaling mechanisms.
Identifier: GO:0004945
Parent terms: is a angiotensin receptor activity
Aspect: molecular function
Evidence codes: IEA electronic annotation

Genes annotated directly: enables, IEA (4):
agtr1 agtr2 gper1 LOC101733812
